Gene list: blastomere
Species: Homo sapiens
Database: Harmonizome dataset TISSUES Curated Tissue Protein Expression Evidence Scores
Description: A cell produced during cleavage of a fertilized egg. (BRENDA Tissue and Enzyme Source Ontology, BTO_0001473)
Set type: tissue
Association: protein-tissue associations by integrating evidence from manual literature curation
Measurement: association by literature curation

Genes (36):
SLC35A5 MAU2 FOCAD GMEB1 HIF1A ZDHHC24 FAM110A CNOT1 SIGMAR1 SLC23A2 RPLP1 SHC1 SFT2D1 CSF1 SLC35E2A XPO6 HTATSF1 CLPTM1 RTCB CTU2 FBXO31 FBH1 RADX MICALL1 MCM8
SLC1A5 FERMT2 SLC35E2B PDGFB HAUS1 DCTN5 CYP11A1 HAUS4 DEAF1 BYSL ALPG
